Organism: Homo sapiens
Source: Gene Ontology annotations
Aspect: biological process
Evidence codes: IEA electronic annotation; ISS sequence or structural similarity

Genes annotated directly (1):
- TNFAIP3 (TNF alpha induced protein 3): involved in, ISS; IEA

GO term: B-1 B cell homeostasis
The process of regulating the proliferation and elimination of B cells of the B-1 subset such that the total number of B-1 B cells within a whole or part of an organism is stable over time in the absence of an outside stimulus. B-1 B cells are a distinct subset of B cells characterized as being CD5 positive, found predominantly in the peritoneum, pleural cavities, and spleen, and enriched for self-reactivity.
Identifier: GO:0001922
Synonyms: B-1 B lymphocyte homeostasis; B-1 B-cell homeostasis; B-1 B-lymphocyte homeostasis
Parent terms: is a B cell homeostasis
